Organism: Homo sapiens
Source: Orphanet rare diseases and associated genes

Associated genes (1):
- HNF4A (hepatocyte nuclear factor 4 alpha): disease-causing germline mutation(s), PMID:24285859

Disease: Atypical Fanconi syndrome-neonatal hyperinsulinism syndrome
A rare genetic disease characterized by the association of Fanconi syndrome and nephrocalcinosis in addition to neonatal hyperinsulinism and macrosomia. Patients display a phenotype of proximal tubulopathy characterized by generalized aminoaciduria, low molecular weight proteinuria, glycosuria, hyperphosphaturia and hypouricemia, and additional features not normally seen in Fanconi syndrome (apart from nephrocalcinosis), namely renal impairment, hypercalciuria with relative hypocalcemia, and hypermagnesemia.
Identifier: ORPHA:544628
Parent terms: is a Genetic renal tubular disease; is a Rare genetic diabetes mellitus; is a Familial hyperinsulinism; is a Rare renal tubular disease; is a Rare diabetes mellitus type 2; is a Rare disorder potentially indicated for kidney transplant
